# PMC7848376-SCT3-10-251-s003.docx-2-ABL1 ABL1

Organism: Homo sapiens
Source: Enrichr library Rummagene kinases
Set type: gene sets mined from supplementary tables of open-access papers
Resource: https://rummagene.com/

Genes (17):
- AKT1 (AKT serine/threonine kinase 1)
- AKT2 (AKT serine/threonine kinase 2)
- AKT3 (AKT serine/threonine kinase 3)
- ARHGDIA (Rho GDP dissociation inhibitor alpha)
- ARHGDIB (Rho GDP dissociation inhibitor beta)
- ATF4 (activating transcription factor 4)
- BAD (BCL2 associated agonist of cell death)
- BAX (BCL2 associated X, apoptosis regulator)
- BCL2 (BCL2 apoptosis regulator)
- BDNF (brain derived neurotrophic factor)
- BRAF (B-Raf proto-oncogene, serine/threonine kinase)
- CALM1 (calmodulin 1)
- CALM2 (calmodulin 2)
- CALM3 (calmodulin 3)
- CAMK2D (calcium/calmodulin dependent protein kinase II delta)
- CAMK2G (calcium/calmodulin dependent protein kinase II gamma)
- CAMK4 (calcium/calmodulin dependent protein kinase IV)

Study: PMC7848376
